Organism: Caenorhabditis elegans
Source: Gene Ontology annotations
Aspect: biological process
Evidence codes: IDA direct assay; IEA electronic annotation

Genes annotated directly (1):
- dpy-19 (C-mannosyltransferase dpy-19): involved in, IDA PMID:23562325; IEA

GO term: protein C-linked glycosylation
A protein glycosylation process in which a carbohydrate or carbohydrate derivative unit is added to a protein via a C atom.
Identifier: GO:0018103
Synonyms: protein amino acid C-linked glycosylation
Parent terms: is a glycoprotein biosynthetic process
